Organism: Macaca mulatta
Source: Gene Ontology annotations
Aspect: biological process
Evidence codes: IEA electronic annotation

Genes annotated directly (1):
- CHRNA7 (cholinergic receptor nicotinic alpha 7 subunit): involved in, IEA

Further genes annotated to more specific terms (2):
CAMK1, SHANK3

GO term: regulation of synapse structural plasticity
Any process that modulates the frequency, rate or extent of synapse structural plasticity. Synapse structural plasticity is a type of cytoskeletal remodeling; this remodeling is induced by stimuli that can lead to long term potentiation and it can be activity-dependent or -independent. Examples of cytoskeletal changes include the formation of new spines and increase in spine size; this can be accompanied by the insertion of greater numbers of glutamate (or other neurotransmitter) receptors into the post-synaptic membrane.
Identifier: GO:0051823
Synonyms: regulation of synaptic structural plasticity
Parent terms: is a regulation of synapse organization
Child terms with annotated genes: positive regulation of synapse structural plasticity (2)
